Organism: Homo sapiens
Source: Probes & Drugs

Targets (46):
- ALDH1A1 (aldehyde dehydrogenase 1 family member A1): biochemical pActivity 4.47
- AQP9 (aquaporin 9): inhibitor
- ATM (ATM serine/threonine kinase): biochemical pActivity 4.55
- CLCN3 (Cl-/H+ antiporter 3): blocker
- CYP19A1 (cytochrome P450 family 19 subfamily A member 1): biochemical pActivity 5.58
- CYP1A2 (cytochrome P450 family 1 subfamily A member 2): biochemical pActivity 5.2
- CYP2C19 (cytochrome P450 family 2 subfamily C member 19): biochemical pActivity 4.7
- CYP2C9 (cytochrome P450 family 2 subfamily C member 9): biochemical pActivity 4.9
- CYP2D6 (cytochrome P450 family 2 subfamily D member 6 (gene/pseudogene)): biochemical pActivity 4.4
- CYP3A4 (cytochrome P450 family 3 subfamily A member 4): biochemical pActivity 5.0
- ESR1 (estrogen receptor 1): biochemical pActivity 6.52
- FFP: biochemical pActivity 4.55
- GAA (alpha glucosidase): biochemical pActivity 4.5
- HPGD (15-hydroxyprostaglandin dehydrogenase): biochemical pActivity 4.5
- HSD17B10 (hydroxysteroid 17-beta dehydrogenase 10): biochemical pActivity 4.75
- KDM4E (lysine demethylase 4E): biochemical pActivity 4.5
- KMT2A (lysine methyltransferase 2A): biochemical pActivity 5.0
- LEF: biochemical pActivity 5.1
- LMNA (lamin A/C): biochemical pActivity 8.3
- MAPK1 (mitogen-activated protein kinase 1): biochemical pActivity 4.53
- MAPT (microtubule associated protein tau): biochemical pActivity 4.78
- MEN1 (menin 1): biochemical pActivity 5.0
- NFKB1 (nuclear factor kappa B subunit 1): cellular pActivity 4.39
- NFKB2 (nuclear factor kappa B subunit 2): cellular pActivity 4.39
- PMP22 (peripheral myelin protein 22): biochemical pActivity 4.07
- PNLIP (pancreatic lipase): biochemical pActivity 4.3
- POLB (DNA polymerase beta): biochemical pActivity 4.6
- PTPN11 (protein tyrosine phosphatase non-receptor type 11): biochemical pActivity 4.9
- RECQL (RecQ like helicase): biochemical pActivity 4.9
- RELA (RELA proto-oncogene, NF-kB subunit): cellular pActivity 4.39
- RORC (RAR related orphan receptor C): biochemical pActivity 4.5
- SLC16A1 (solute carrier family 16 member 1): biochemical pActivity 5.59; cellular pActivity 4.55
- SLC16A3 (solute carrier family 16 member 3): cellular pActivity 4.39
- SLC16A7 (solute carrier family 16 member 7): cellular pActivity 4.85
- SLC23A1 (solute carrier family 23 member 1): inhibitor; biochemical pActivity 4.19
- SLC28A3 (solute carrier family 28 member 3): cellular pActivity 4.49
- SLC2A1 (solute carrier family 2 member 1): cellular pActivity 4.67
- SLC2A9 (solute carrier family 2 member 9): cellular pActivity 4.31
- SLC5A1 (solute carrier family 5 member 1): biochemical pActivity 4.07; cellular pActivity 4.91
- SLC5A2 (solute carrier family 5 member 2): cellular pActivity 4.74
- SLC9B2 (solute carrier family 9 member B2): cellular pActivity 4.05
- TAS2R14 (taste 2 receptor member 14): agonist; biochemical pActivity 4.52
- TAS2R39 (taste 2 receptor member 39): agonist; biochemical pActivity 4.38
- THRB (thyroid hormone receptor beta): biochemical pActivity 4.35
- TSHR (thyroid stimulating hormone receptor): biochemical pActivity 4.8
- TTR (transthyretin): biochemical pActivity 5.09

Compound: PHLORETIN
